microRNA set: NONHSAG023081
Species: Homo sapiens
Database: miEAA, NPInter mature

microRNAs (24):
hsa-miR-382-5p, hsa-miR-542-3p, hsa-miR-125a-3p, hsa-miR-499a-3p, hsa-miR-532-3p, hsa-miR-665, hsa-miR-4319, hsa-miR-146b-5p, hsa-miR-92b-3p, hsa-miR-874-3p, hsa-miR-369-3p, hsa-miR-138-2-3p, hsa-miR-152-3p, hsa-miR-146a-3p, hsa-miR-490-3p, hsa-miR-136-3p, hsa-miR-208b-3p, hsa-miR-486-3p, hsa-miR-7153-5p, hsa-miR-135b-5p, hsa-miR-208a-3p, hsa-miR-425-5p, hsa-miR-423-5p, hsa-miR-125b-5p
